negative regulation of immune system process
Bos taurus, Gene Ontology annotations

Any process that stops, prevents, or reduces the frequency, rate, or extent of an immune system process.

Identifier: GO:0002683
Synonyms: down regulation of immune system process; down-regulation of immune system process; downregulation of immune system process
Parent terms: is a regulation of immune system process; is a negative regulation of biological process
Regulates: negatively regulates immune system process
Child terms with annotated genes: negative regulation of antigen processing and presentation (3); negative regulation of leukocyte migration (17); negative regulation of leukocyte activation (80); negative regulation of immune effector process (49); negative regulation of toll-like receptor signaling pathway (13); negative regulation of toll-like receptor 2 signaling pathway (2); negative regulation of toll-like receptor 4 signaling pathway (4); negative regulation of toll-like receptor 5 signaling pathway (1); negative regulation of cytoplasmic pattern recognition receptor signaling pathway (48); negative regulation of immune response (82); negative regulation of antigen receptor-mediated signaling pathway (24); negative regulation of activation-induced cell death of T cells (1); negative regulation of hemopoiesis (43)
Aspect: biological process
Evidence codes: IEA electronic annotation

Genes annotated directly: involved in, IEA (10):
A0A3Q1LPD3, IFNB1, IFNB2, IFNB3, ITCH, LOC112441471, LOC112447878, LOC525550, LOC784525, NLRC3

Further genes annotated to more specific terms (242):
A0AAF6ZDH4 AARS2 ABHD17A ABHD8 ACOD1 ADIPOQ AKT1 ALOX15 ANXA1 APCS APOA1 APOA2 APOD ARG1 ARG2 ARRB2 ASCL2 AURKB BANK1 BCL6 BCR BMP4 BOLA-DOA BPI BPIFB1
BTRC C1QBP C4BPA C5 CACTIN CBLB CCL2 CCL3 CD200 CD274 CD46 CD5 CD69 CD72 CD80 CD84 CEBPB CEP63 CLNK CLU CNOT7 CPTP CSK CSNK1A1 CTLA4
CX3CR1 DAPL1 DCST1 DHX58 DLG5 DRD2 DTX4 DUSP1 EMILIN1 ENPP3 ERBIN F2RL1 FADD FAM120A FAM3A FAM76B FBXL2 FBXW7 FCRL3 FER FGL1 FN1 FOXJ1 FOXP3 FSTL3
FYN GDF15 GLI3 GLMN GPATCH3 GPER1 GPNMB GPR108 GPR137 GPR137B GPR55 GPS2 GRAMD4 GRB2 GRN HMCN2 HOXA7 HSPA9 IHH IL10 IL27RA IL33R IL4 IL4I1 ILDR2
IRAK3 IRF1 ISG15 ITPRIPL1 JAK3 KLRD1 LAG3 LAPTM5 LAX1 LDLR LGALS9 LGR4 LOC507201 LOC615045 LOC616002 LOXL3 LPXN LRCH1 LRFN5 LRRC14 LRRC17 LTF LYAR LYN LYPLAL1
MAPK3 MARCHF5 MC5R METTL3 MFHAS1 MIA3 MMP12 MUL1 MYC NBL1 NCKAP1L NECTIN2 NECTIN4 NFKBIL1 NLRC5 NLRX1 NMI NPLOC4 NR1D1 NR1H3 OGT OTOP1 OTUD4 PAG1 PARP1
PARP14 PDCD1 PDCD1LG2 PDPK1 PELI2 PHPT1 PIM1 PLA2G2D3 PLA2G5 PLD3 PLD4 PPT1 PRKAR1A PRMT5 PSMA1 PTGER4 PTPN2 PTPN22 PTPRC PTPRJ PTPRS PVRIG QKI RAB7B RC3H1
RC3H2 RIPOR2 RNF125 RNF39 SAMHD1 SARM1 SCRIB SDC4 SEC14L1 SERPINB9 SERPING1 SFN SLA2 SMAD7 SMPDL3A SOCS1 SOCS5 SPSB3 SRC STAC2 STAT2 TAPBPL TARBP2 TAX1BP1 TBX21
TCTA TGFB1 TGFB2 THBS1 THY1 TIGIT TIPE2 TKFC TLR6 TMEM131L TMEM176A TMEM178A TMSB4 TNFAIP3 TNFRSF21 TRAFD1 TREM2 TREX1 TRIM11 TRIM21 TRIM32 TRIM65 TSC22D1 TSPAN6 TWSG1
TYRO3 TYROBP UFD1 UFL1 USP15 USP38 USP5 VSIG4 VSIR VTCN1 YTHDF2 YWHAZ ZC3H12A ZC3H8 ZDHHC12 ZDHHC18 ZNFX1
